Organism: Canis lupus familiaris
Source: Gene Ontology annotations
Aspect: biological process
Evidence codes: IEA electronic annotation

Genes annotated directly (1):
- MEFV (MEFV innate immunity regulator, pyrin): involved in, IEA

GO term: pyroptosome complex assembly
The aggregation, arrangement and bonding together of a set of components to form a pyroptosome complex.
Identifier: GO:1904270
Synonyms: ASC pyroptosome assembly; ASC pyroptosome formation; pyroptosome complex formation
Parent terms: is a protein-containing complex assembly
